Organism: Arabidopsis thaliana
Source: Gene Ontology annotations
Aspect: molecular function
Evidence codes: IBA biological aspect of ancestor; IEA electronic annotation

Genes annotated directly (1):
- ALDH6B2 (aldehyde dehydrogenase 6B2): enables, IEA; IBA

GO term: methylmalonate-semialdehyde dehydrogenase (acylating, NAD+) activity
Catalysis of the reaction: 2-methyl-3-oxopropanoate + CoA + NAD+ = propanoyl-CoA + hydrogencarbonate + NADH + H+. Can also use malonate (3-oxopropanoate) as a substrate. The reaction occurs in two steps with the decarboxylation process preceding CoA-binding. Bicarbonate rather than CO2 is released as a final product.
Identifier: GO:0004491
Parent terms: is a oxidoreductase activity, acting on the aldehyde or oxo group of donors, NAD or NADP as acceptor
